# PMC3842959-pone.0081437.s001.xls-T Vs N up-Unnamed 43

Organism: Homo sapiens
Source: Enrichr library Rummagene signatures
Set type: gene sets mined from supplementary tables of open-access papers
Resource: https://rummagene.com/

Labelled up (79):
- IFTAP (intraflagellar transport associated protein)
- PARP2 (poly(ADP-ribose) polymerase 2)
- HECW1 (HECT, C2 and WW domain containing E3 ubiquitin protein ligase 1)
- CDK19 (cyclin dependent kinase 19)
- ACSL3 (acyl-CoA synthetase long chain family member 3)
- UBE3A (ubiquitin protein ligase E3A)
- NAPRT (nicotinate phosphoribosyltransferase)
- IGF2 (insulin like growth factor 2)
- RHOBTB1 (Rho related BTB domain containing 1)
- ADGRV1 (adhesion G protein-coupled receptor V1)
- NEK11 (NIMA related kinase 11)
- EIF1B (eukaryotic translation initiation factor 1B)
- MCF2L (MCF.2 cell line derived transforming sequence like)
- ANTXR2 (ANTXR cell adhesion molecule 2)
- SLC6A12 (solute carrier family 6 member 12)
- SRSF2 (serine and arginine rich splicing factor 2)
- OLA1 (Obg like ATPase 1)
- RBPMS (RNA binding protein, mRNA processing factor)
- DICER1 (dicer 1, ribonuclease III)
- SSTR5 (somatostatin receptor 5)
- HEATR4 (HEAT repeat containing 4)
- INSL6 (insulin like 6)
- LEFTY2 (left-right determination factor 2)
- TRIM7 (tripartite motif containing 7)
- PDZRN4 (PDZ domain containing ring finger 4)
- WNK2 (WNK lysine deficient protein kinase 2)
- ITGA1 (integrin subunit alpha 1)
- ADGRG6 (adhesion G protein-coupled receptor G6)
- EEF1D (eukaryotic translation elongation factor 1 delta)
- DIO3 (iodothyronine deiodinase 3)
- RDH13 (retinol dehydrogenase 13)
- ADORA2A (adenosine A2a receptor)
- SRRM2 (serine/arginine repetitive matrix 2)
- ARHGAP35 (Rho GTPase activating protein 35)
- MYRIP (myosin VIIA and Rab interacting protein)
- TTC16 (tetratricopeptide repeat domain 16)
- GASK1B (golgi associated kinase 1B)
- CTDSP2 (CTD small phosphatase 2)
- PLEKHM1 (pleckstrin homology and RUN domain containing M1)
- P4HA2 (prolyl 4-hydroxylase subunit alpha 2)
- CDHR2 (cadherin related family member 2)
- TRPA1 (transient receptor potential cation channel subfamily A member 1)
- DCTN2 (dynactin subunit 2)
- CFAP77 (cilia and flagella associated protein 77)
- RALGAPA1 (Ral GTPase activating protein catalytic subunit alpha 1)
- UXS1 (UDP-glucuronate decarboxylase 1)
- H3-3A (H3.3 histone A)
- EPHX1 (epoxide hydrolase 1)
- DIP2C (DIP2 acetate--CoA ligase C (putative))
- PYCR2 (pyrroline-5-carboxylate reductase 2)
- ZBTB18 (zinc finger and BTB domain containing 18)
- PIP5K1B (phosphatidylinositol-4-phosphate 5-kinase type 1 beta)
- CD247 (CD247 molecule)
- GALNT2 (polypeptide N-acetylgalactosaminyltransferase 2)
- ITGA2 (integrin subunit alpha 2)
- RAG2 (recombination activating 2)
- QTMAN (queuosine-tRNA mannosyltransferase)
- FAM120A (family with sequence similarity 120 member A)
- TMEM63A (transmembrane protein 63A)
- BCAP31 (B cell receptor associated protein 31)
- NTM (neurotrimin)
- MSC (musculin)
- H3-5 (H3.5 histone)
- HOXD8 (homeobox D8)
- PMP22 (peripheral myelin protein 22)
- ZIC4 (Zic family zinc finger 4)
- SYMPK (symplekin scaffold protein)
- THOC2 (THO complex subunit 2)
- CCDC33 (coiled-coil domain containing 33)
- MARK2 (microtubule affinity regulating kinase 2)
- SDE2 (spliceosome associated SDE2)
- NCKAP5 (NCK associated protein 5)
- WDR86 (WD repeat domain 86)
- PALD1 (phosphatase domain containing paladin 1)
- LEFTY1 (left-right determination factor 1)
- DPPA4 (developmental pluripotency associated 4)
- ZNF474 (zinc finger protein 474)
- DLX6 (distal-less homeobox 6)
- ABCD1 (ATP binding cassette subfamily D member 1)

Study: PMC3842959
